Organism: Homo sapiens
Source: Harmonizome dataset Phosphosite Textmining Biological Term Annotations
Set type: biological term
Association: protein-biological term associations by occurrence of biological term in abstracts of publications describing phosphosite on protein
Measurement: association by text-mining

Genes (102):
- ABL1 (ABL proto-oncogene 1, non-receptor tyrosine kinase)
- AKT1 (AKT serine/threonine kinase 1)
- AKT2 (AKT serine/threonine kinase 2)
- APLF (aprataxin and PNKP like factor)
- ATF2 (activating transcription factor 2)
- ATM (ATM serine/threonine kinase)
- ATR (ATR checkpoint kinase)
- AURKA (aurora kinase A)
- BLVRA (biliverdin reductase A)
- BRCA1 (BRCA1 DNA repair associated)
- BUB1 (BUB1 mitotic checkpoint serine/threonine kinase)
- CAV1 (caveolin 1)
- CCDC6 (coiled-coil domain containing 6)
- CDC25A (cell division cycle 25A)
- CDC25B (cell division cycle 25B)
- CDC25C (cell division cycle 25C)
- CDK1 (cyclin dependent kinase 1)
- CDK2 (cyclin dependent kinase 2)
- CEP164 (centrosomal protein 164)
- CFL1 (cofilin 1)
- CHEK1 (checkpoint kinase 1)
- CHEK2 (checkpoint kinase 2)
- CNGA1 (cyclic nucleotide gated channel subunit alpha 1)
- CREB1 (cAMP responsive element binding protein 1)
- DAB1 (DAB adaptor protein 1)
- DCK (deoxycytidine kinase)
- DCLRE1C (DNA cross-link repair 1C)
- DOK1 (docking protein 1)
- EGFR (epidermal growth factor receptor)
- EIF4EBP1 (eukaryotic translation initiation factor 4E binding protein 1)
- EXO1 (exonuclease 1)
- FANCD2 (FA complementation group D2)
- GAB1 (GRB2 associated binding protein 1)
- GRB10 (growth factor receptor bound protein 10)
- GRB14 (growth factor receptor bound protein 14)
- GSK3A (glycogen synthase kinase 3 alpha)
- GSK3B (glycogen synthase kinase 3 beta)
- H2AC13 (H2A clustered histone 13)
- H2AX (H2A.X variant histone)
- H3C1 (H3 clustered histone 1)
- HERC2 (HECT and RLD domain containing E3 ubiquitin protein ligase 2)
- HNF4A (hepatocyte nuclear factor 4 alpha)
- IGF1R (insulin like growth factor 1 receptor)
- INSR (insulin receptor)
- IRS1 (insulin receptor substrate 1)
- JUN (Jun proto-oncogene, AP-1 transcription factor subunit)
- KCNJ3 (potassium inwardly rectifying channel subfamily J member 3)
- LIMK1 (LIM domain kinase 1)
- MAP3K20 (mitogen-activated protein kinase kinase kinase 20)
- MAPK1 (mitogen-activated protein kinase 1)
- MAPK14 (mitogen-activated protein kinase 14)
- MAPK3 (mitogen-activated protein kinase 3)
- MAPT (microtubule associated protein tau)
- MTOR (mechanistic target of rapamycin kinase)
- NBN (nibrin)
- NEU3 (neuraminidase 3)
- NPM1 (nucleophosmin 1)
- OPRK1 (opioid receptor kappa 1)
- OPRM1 (opioid receptor mu 1)
- PARP1 (poly(ADP-ribose) polymerase 1)
- PDPK1 (3-phosphoinositide dependent protein kinase 1)
- PHB1 (prohibitin 1)
- PLCG1 (phospholipase C gamma 1)
- PLN (phospholamban)
- PNKP (polynucleotide kinase 3'-phosphatase)
- PNPT1 (polyribonucleotide nucleotidyltransferase 1)
- PPP1CA (protein phosphatase 1 catalytic subunit alpha)
- PPP1R2 (protein phosphatase 1 regulatory inhibitor subunit 2)
- PRKCZ (protein kinase C zeta)
- PRKDC (protein kinase, DNA-activated, catalytic subunit)
- PTPN1 (protein tyrosine phosphatase non-receptor type 1)
- PTPRA (protein tyrosine phosphatase receptor type A)
- RAD52 (RAD52 DNA repair protein)
- RAD9A (RAD9 checkpoint clamp component A)
- RPA2 (replication protein A2)
- RPS6KA1 (ribosomal protein S6 kinase A1)
- RPS6KB1 (ribosomal protein S6 kinase B1)
- RYR2 (ryanodine receptor 2)
- SHC1 (SHC adaptor protein 1)
- SIRT1 (sirtuin 1)
- SMC1A (structural maintenance of chromosomes 1A)
- SMC3 (structural maintenance of chromosomes 3)
- SP1 (Sp1 transcription factor)
- SRC (SRC proto-oncogene, non-receptor tyrosine kinase)
- STAT3 (signal transducer and activator of transcription 3)
- STAT5A (signal transducer and activator of transcription 5A)
- STAT5B (signal transducer and activator of transcription 5B)
- STK11 (serine/threonine kinase 11)
- STXBP3 (syntaxin binding protein 3)
- TAOK1 (TAO kinase 1)
- TAOK3 (TAO kinase 3)
- TOPBP1 (DNA topoisomerase II binding protein 1)
- TP53 (tumor protein p53)
- TP53BP1 (tumor protein p53 binding protein 1)
- TRIM28 (tripartite motif containing 28)
- TTN (titin)
- UIMC1 (ubiquitin interaction motif containing 1)
- VIM (vimentin)
- WEE1 (WEE1 G2 checkpoint kinase)
- XRCC1 (X-ray repair cross complementing 1)
- XRCC4 (X-ray repair cross complementing 4)
- XRCC6 (X-ray repair cross complementing 6)

Gene list: ir
